Gene list: MP:0000018 small ears
Species: Mus musculus
Database: Enrichr library MGI Mammalian Phenotype 2017
Set type: genes associated with a phenotype

Genes (19):
Dscam, Tbx1, Sfn, Bmp5, Hic1, Fgf10, Flg, Fgfr1, Tyrp1, Mmp14, Foxp3, Wnt5a, Frem2, Chrd, Lmna, Bcl2, Hmga2, Pax8, Prkra
